# GOBP_REGULATION_OF_OPSIN_MEDIATED_SIGNALING_PATHWAY

Organism: Homo sapiens
Source: MSigDB 2026.2.Hs, GO biological process

regulation of opsin-mediated signaling pathway

Members (11):
- ARR3 (arrestin 3)
- CAMKMT (calmodulin-lysine N-methyltransferase)
- GNAT1 (G protein subunit alpha transducin 1)
- GRK1 (G protein-coupled receptor kinase 1)
- GRK4 (G protein-coupled receptor kinase 4)
- GRK7 (G protein-coupled receptor kinase 7)
- GUCY2D (guanylate cyclase 2D, retinal)
- GUCY2F (guanylate cyclase 2F, retinal)
- NMT1 (N-myristoyltransferase 1)
- NMT2 (N-myristoyltransferase 2)
- SAG (S-antigen visual arrestin)

Exact source: GO:0022400
